Organism: Danio rerio
Source: ZFIN single-gene phenotypes, by affected structure or process
Aspect: zebrafish anatomy

Genes whose perturbation gives this phenotype (3):
- meox1 (mesenchyme homeobox 1): (muscle hypoplastic) meox1<tm26/tm26>; zf13Tg ZDB-PUB-140815-6; (muscle malformed) meox1<tm26/tm26>; zf13Tg ZDB-PUB-140815-6
- ctcf (CCCTC-binding factor (zinc finger protein)): (absent) WT + MO3-ctcf ZDB-PUB-110207-26
- cxcl12a (C-X-C motif chemokine ligand 12a): (aplastic) zf13Tg + MO4-cxcl12a ZDB-PUB-070212-29

Phenotype: hypaxial myotome region
Identifier: ZFA:0001085
Synonyms: hypaxial muscle
Parent terms: is a anatomical entity; is a muscle; part of myotome
